mmu-miR-30e-5p (part 1 of 2)
Mus musculus, DIANA-TarBase v9

Genes raised by the microRNA, by Western Blot, qPCR (4):
- Cebpa (CCAAT/enhancer binding protein alpha)
- Cebpb (CCAAT/enhancer binding protein beta)
- Fabp4 (fatty acid binding protein 4, adipocyte)
- Pparg (peroxisome proliferator activated receptor gamma)

Targets supported by HITS-CLIP (3600):
0610030E20Rik, 1110059E24Rik, 1700123O20Rik, 2510039O18Rik, 3110040N11Rik, 4833420G17Rik, 4921524J17Rik, 6030458C11Rik, 9130401M01Rik, A130010J15Rik, Aaas, Aak1, Aatf, Abat, Abca1, Abca3, Abcb7, Abcc2, Abcc4, Abcc5, Abce1, Abcg1, Abhd17b, Abhd17c, Abhd18,
Abhd4, Abi1, Abl1, Abl2, Ablim1, Abracl, Abtb1, Acaca, Acacb, Acad11, Acad9, Acadsb, Acadvl, Acap2, Acbd5, Acer2, Ackr3, Aco2, Acp2, Acp6, Acsl1, Acsl4, Acsm5, Acta2, Actb,
Actl6a, Actn1, Actn2, Actn4, Actr10, Actr1a, Actr3, Actr6, Acvr1, Acvr2b, Adam10, Adam19, Adam1a, Adam22, Adam9, Adamts6, Adar, Adarb1, Adcy1, Adcy6, Adcy7, Add1, Add3, Adgra2, Adgra3,
Adgrf5, Adgrl4, Adissp, Adnp, Ado, Adrb2, Adss2, Afdn, Aff3, Aff4, Afg3l1, Afm, Aftph, Agap1, Agap3, Agfg1, Aggf1, Agk, Ago1, Ago2, Ago3, Agpat3, Agpat5, Agtr1a, Ahctf1,
Ahcyl1, Ahi1, Ahnak, Ahr, Ahsa1, Ahsa2, AI467606, Aifm1, Aimp2, Ak2, Ak4, Akap1, Akap10, Akap11, Akap13, Akap6, Akap7, Akirin1, Akirin2, Akr1d1, Akt3, Alcam, Aldh1a1, Aldh1l1, Aldh7a1,
Aldoa, Aldob, Alg11, Alg12, Alg13, Alg2, Alg8, Alpk2, Alpk3, Amer1, Ammecr1, Amotl2, Ampd2, Ampd3, Amt, Anapc1, Anapc4, Anapc5, Anapc7, Angptl2, Ank2, Ank3, Ankfy1, Ankhd1, Ankle2,
Ankra2, Ankrd11, Ankrd12, Ankrd13c, Ankrd17, Ankrd28, Ankrd34a, Ankrd40, Ankrd44, Ankrd50, Ankrd52, Anks1, Anks4b, Anln, Anp32a, Anpep, Antxr2, Anxa1, Anxa5, Aox3, Ap1b1, Ap2a1, Ap2b1, Ap2s1, Ap3b1,
Ap3m1, Ap3s1, Ap4b1, Ap4e1, Apaf1, Apba1, Apbb3, Apc, Apex2, Api5, Aplp2, Apob, Apobec3, Apoc4, Apoo, Appl2, Araf, Arap2, Arel1, Arf3, Arf4, Arf6, Arfgef1, Arfgef2, Arfgef3,
Arglu1, Arhgap11a, Arhgap12, Arhgap19, Arhgap26, Arhgap29, Arhgap32, Arhgap35, Arhgap42, Arhgap5, Arhgdia, Arhgef12, Arhgef2, Arhgef3, Arhgef6, Arid1a, Arid1b, Arid2, Arid3a, Arid3b, Arid4a, Arid4b, Arid5a, Arid5b, Arih1,
Arl13b, Arl14ep, Arl15, Arl2, Arl4c, Arl5b, Arl6ip1, Arl6ip6, Arl8b, Arln, Armc1, Armc8, Armcx5, Arnt, Arpc1a, Arpc2, Arpc5, Arpin, Arpp19, Arrdc1, Arrdc3, Arrdc4, Arvcf, As3mt, Asah1,
Asap1, Asap2, Asb3, Asb4, Asb8, Ash1l, Asns, Asph, Aspm, Asxl1, Atad1, Atad2, Atad2b, Atad5, Atf1, Atf2, Atf4, Atf6, Atf7ip, Atg12, Atg2b, Atg3, Atg4b, Atg5, Atl2,
Atl3, Atp10a, Atp11a, Atp11b, Atp11c, Atp13a3, Atp1a1, Atp1a2, Atp1b1, Atp1b3, Atp2a2, Atp2b1, Atp5f1a, Atp5f1b, Atp5mc3, Atp6ap1, Atp6ap2, Atp6v0a1, Atp6v0c, Atp6v0d1, Atp6v1b2, Atp6v1c1, Atp6v1e1, Atp8a1, Atp8b1,
Atp8b2, Atp8b4, Atr, Atrn, Atrnl1, Atrx, Atxn1, Atxn1l, Atxn2, Atxn3, Atxn7l3b, Aurkb, Auts2, Avl9, AW209491, Azin1, B230219D22Rik, B3galnt2, B3galt1, B3gat1, B3gnt2, B4galt1, B4galt5, B4galt6, B4gat1,
Baat, Bach1, Bach2, Bag3, Bag4, Bag6, Banp, Basp1, Bax, Baz1a, Baz1b, Baz2a, Baz2b, Bbs5, Bbx, BC005561, Bcap31, Bcat1, Bccip, Bcl10, Bcl11a, Bcl11b, Bcl2, Bcl2l11, Bcl2l13,
Bcl6, Bcl9, Bclaf1, Bcor, Bcorl1, Bdnf, Bdp1, Becn1, Bend5, Bgn, Bhlhe40, Bhlhe41, Bicd2, Bicral, Birc3, Birc6, Blm, Blmh, Bloc1s1, Bltp1, Bltp3a, Bltp3b, Bmp2k, Bnip2, Bnip3l,
Bpnt1, Bpnt2, Bptf, Braf, Brap, Brd1, Brd10, Brd2, Brd3, Brd4, Brd7, Brd8, Brdt, Bri3bp, Brinp2, Brix1, Brms1l, Brpf3, Brwd1, Brwd3, Bsn, Btaf1, Btbd10, Btbd7, Btbd8,
Btbd9, Btg2, Bub1, Bud23, Bysl, Bzw2, C1d, C1qa, C1ql3, C1ra, C2cd3, C2cd5, C3ar1, C6, C8g, C9orf72, Ca10, Cab39, Cabin1, Cacna1a, Cacna2d1, Cacul1, Cad, Cadm1, Calcoco1,
Calm1, Calr3, Calu, Camk1d, Camk2d, Camk2n1, Camk4, Camkk2, Caml, Camsap1, Camsap2, Camta1, Cand1, Cand2, Canx, Cap1, Cap2, Capn2, Capn7, Capsl, Capza2, Capzb, Card10, Carf, Cars1,
Casc3, Casd1, Casp3, Casp6, Casp8ap2, Casq2, Cast, Cat, Cav2, Cavin1, Cbfb, Cbl, Cblb, Cbll1, Cbln4, Cbr4, Cbx2, Cbx5, Cbx6, Cbx8, Ccar1, Ccdc141, Ccdc186, Ccdc25, Ccdc34,
Ccdc47, Ccdc50, Ccdc59, Ccdc6, Ccdc71l, Ccdc88a, Ccdc97, Ccl3, Ccm2, Ccnd1, Ccnd2, Ccne1, Ccne2, Ccnf, Ccnjl, Ccnk, Ccnl1, Ccnt2, Ccny, Ccp110, Ccr5, Ccr6, Cct3, Cct5, Cct7,
Cct8, Ccz1, Cd164, Cd180, Cd226, Cd28, Cd320, Cd3d, Cd47, Cd53, Cd69, Cd99l2, Cdc123, Cdc14a, Cdc14b, Cdc16, Cdc27, Cdc37l1, Cdc40, Cdc42, Cdc42bpb, Cdc45, Cdc50a, Cdc73, Cdca2,
Cdca8, Cdh2, Cdk1, Cdk12, Cdk13, Cdk14, Cdk17, Cdk19, Cdk5rap3, Cdk6, Cdkn1b, Cdkn2d, Cds2, Cdyl, Cebpzos, Celf1, Celf2, Celf3, Celf4, Cemip2, Cenpa, Cenpb, Cenpe, Cenpf, Cenpp,
Cep135, Cep170, Cep170b, Cep192, Cep350, Cep41, Cep55, Cep85, Cept1, Cerk, Cers5, Cert1, Ces1f, Cfh, Cfi, Cfl2, Cflar, Cggbp1, Cgnl1, Chd1, Chd2, Chd4, Chd6, Chd7, Chd8,
Chd9, Cherp, Chfr, Chic1, Chic2, Chid1, Chl1, Chmp4b, Chn1, Chst12, Chst2, Chsy1, Ciao2b, Cib1, Cip2a, Cipc, Cirbp, Cited4, Clasp2, Clcf1, Clcn3, Clcn5, Clcn6, Cldnd1, Clec12a,
Clic4, Clint1, Clip1, Cln5, Clns1a, Clock, Clp1, Clptm1l, Clta, Cltc, Cluh, Clybl, Cmas, Cmip, Cmtm4, Cmtm6, Cmtr1, Cmya5, Cnbp, Cnep1r1, Cnn3, Cnnm4, Cnot1, Cnot10, Cnot11,
Cnot6, Cnot6l, Cnot7, Cnot9, Cntn1, Coa4, Coa7, Cobll1, Cog2, Cog3, Cog4, Cog5, Cog7, Col12a1, Col14a1, Col15a1, Col4a1, Col9a3, Commd10, Copa, Copb2, Copg2, Cops2, Coq10b, Coq3,
Coq5, Coq6, Corin, Coro1c, Cotl1, Cox10, Cox11, Cox16, Coxfa4l3, Cpd, Cpeb2, Cpeb4, Cpne1, Cpox, Cpq, Cps1, Cpsf1, Cpsf3, Cpsf6, Cpsf7, Cpt1a, Crat, Crbn, Creb1, Creb5,
Crebbp, Crebl2, Crebrf, Crebzf, Crem, Crim1, Crip2, Crk, Crkl, Crp, Crtap, Crybg1, Csad, Csde1, Cse1l, Csf1r, Csf2rb, Csk, Csmd1, Csnk1a1, Csnk1g1, Csnk1g3, Csnk2a1, Csrnp1, Cst3,
Cstf2, Ctcf, Ctdsp2, Cth, Cthrc1, Ctnna1, Ctnnb1, Ctps1, Ctr9, Ctsa, Ctsb, Ctsc, Ctsd, Cul1, Cul2, Cul3, Cul5, Cux1, Cwf19l2, Cxadr, Cxcl12, Cxcl2, Cxcr4, Cyb5b, Cyb5r3,
Cyb5r4, Cybb, Cybc1, Cyfip1, Cyfip2, Cyld, Cyp26a1, Cyp2c23, Cyp2c29, Cyp2c50, Cyp2c70, Cyp2f2, Cyp2j5, Cyp3a13, Cyp4a31, Cyp51, Cyria, Cyrib, Cystm1, Cyth2, Cyth3, D030056L22Rik, Daam1, Dab1, Dact1,
Dag1, Dap, Dapk1, Daxx, Dbt, Dcaf12, Dcaf15, Dcaf17, Dcaf7, Dcbld1, Dcbld2, Dchs1, Dclre1c, Dcp1a, Dcp2, Dcph1, Dctn4, Dctn6, Dcun1d1, Dcun1d3, Dcxr, Ddah1, Ddhd1, Ddit3, Ddit4,
Ddost, Ddr1, Ddx17, Ddx19b, Ddx21, Ddx24, Ddx3x, Ddx3y, Ddx46, Ddx5, Ddx51, Ddx6, Dek, Dennd11, Dennd1a, Dennd1b, Dennd2c, Dennd2d, Dennd4a, Dennd4c, Dennd5b, Dennd6a, Desi2, Det1, Dexi,
Dgcr2, Dgkd, Dgkh, Dgkq, Dgkz, Dhcr24, Dhcr7, Dhrs1, Dhx15, Dhx33, Dhx36, Dhx40, Dhx57, Dhx8, Dhx9, Diablo, Diaph1, Diaph3, Dicer1, Dio2, Dip2b, Dip2c, Dipk1a, Dipk2a, Dixdc1,
Dkc1, Dlc1, Dlg4, Dlg5, Dlst, Dmtf1, Dmwd, Dmxl1, Dmxl2, Dnaja1, Dnaja2, Dnajb12, Dnajb14, Dnajb4, Dnajc13, Dnajc25, Dnajc27, Dnajc3, Dnajc6, Dnajc7, Dnm1l, Dnmbp, Dnmt3a, Dock10, Dock11,
Dock2, Dock3, Dock5, Dock9, Dolk, Dolpp1, Dop1a, Dop1b, Dot1l, Dph5, Dpy19l1, Dpyd, Dpysl2, Dr1, Dram2, Drc8, Drd1, Drg2, Dsc2, Dsel, Dsp, Dst, Dstn, Dstyk, Dtwd2,
Dtx2, Dus4l, Dusp1, Dusp19, Dusp6, Dusp7, Dync1h1, Dync1i2, Dync1li1, Dyrk1a, Dyrk2, Dzip3, E2f3, E2f5, E2f7, E2f8, Ebag9, Ece1, Echdc1, Echdc3, Echs1, Ecpas, Edc3, Edem1, Edem2,
Edem3, Ednra, Eea1, Eed, Eef1a1, Eefsec, Efhd2, Efl1, Efna5, Efr3a, Eftud2, Egfr, Egln2, Egln3, Egr1, Egr2, Egr3, Ehd3, Ehd4, Ehhadh, Ei24, Eid1, Eif2ak3, Eif2b1, Eif3a,
Eif3c, Eif3e, Eif3f, Eif3l, Eif4a2, Eif4e, Eif4e3, Eif4g1, Eif4g2, Eif4g3, Eif5a2, Eif5b, Elavl1, Elavl3, Elf1, Elf4, Elfn2, Elk1, Elk3, Ell, Ell2, Elmo1, Elmod2, Eloa, Elof1,
Elovl1, Elovl5, Elovl6, Elovl7, Elp1, Elp3, Emc4, Emc7, Emd, Emg1, Eml4, Emsy, Enah, Enc1, Endod1, Enpp2, Enpp5, Enpp7, Ensa, Entpd5, Entpd7, Entr1, Eny2, Ep300, Ep400,
Epas1, Epb41, Epb41l1, Epb41l4b, Epc1, Epc2, Epha4, Ephx1, Epm2aip1, Epn1, Eppin, Eprs1, Erap1, Erbin, Erc1, Erc2, Ercc6l, Ercc6l2, Ergic1, Ergic3, Eri1, Erlin1, Errfi1, Esf1, Espn,
Esyt2, Etaa1, Etf1, Ethe1, Ets1, Ets2, Exo1, Exo5, Exoc1, Exoc2, Exoc4, Exoc6, Exoc6b, Extl2, Ezh1, Ezh2, Fabp1, Fads6, Faf1, Faf2, Fahd1, Fam107b, Fam110b, Fam117a, Fam117b,
Fam120a, Fam124a, Fam133b, Fam162a, Fam168a, Fam168b, Fam171a1, Fam199x, Fam221a, Fam234a, Fam234b, Fam43a, Fam53c, Fam76b, Fam91a1, Fancf, Fancm, Far1, Fas, Fat1, Fat2, Fbxl14, Fbxl20, Fbxl3, Fbxl5,
Fbxo21, Fbxo22, Fbxo28, Fbxo3, Fbxo30, Fbxo32, Fbxo33, Fbxo38, Fbxo42, Fbxo45, Fbxo7, Fbxo8, Fbxw10, Fbxw11, Fbxw7, Fcgr4, Fcho2, Fchsd2, Fem1b, Fem1c, Fermt2, Fez2, Fgb, Fgd4, Fgd6,
Fgf1, Fgf2, Fgfr1op2, Fgfr3, Fgl1, Fhip2a, Fhod3, Fip1l1, Firrm, Fitm2, Fkbp15, Fkbp1a, Fkbp2, Fkbp3, Flcn, Fli1, Flii, Flnb, Flnc, Flrt2, Flt1, Flvcr1, Fmnl1, Fmnl2, Fmnl3,
Fn1, Fndc3a, Fndc3b, Fndc5, Fnip1, Fnip2, Fnta, Fosl2, Foxa1, Foxj3, Foxk2, Foxn2, Foxn3, Foxo1, Foxo3, Foxp1, Foxp4, Frem1, Frg1, Frmd6, Frs2, Fry, Fryl, Fubp1, Fubp3,
Fundc1, Furin, Fus, Fxr1, Fyb1, Fyttd1, Fzd3, Fzd7, G2e3, G3bp1, G3bp2, Gab2, Gabarap, Gabpb1, Gabra2, Gabrb3, Gak, Galnt1, Galnt17, Galnt2, Galnt6, Galnt7, Gan, Gapvd1, Garre1,
Gas7, Gata3, Gatad2b, Gbp5, Gbp7, Gcc2, Gcdh, Gcfc2, Gcgr, Gclc, Gclm, Gcnt1, Gdap2, Gde1, Gdi2, Gem, Get4, Gfod1, Gfpt1, Ggnbp2, Ggta1, Ghr, Gigyf1, Gigyf2, Gimap8,
Gimap9, Gins1, Git2, Gja1, Gjb2, Glcci1, Glce, Gldc, Glg1, Glipr2, Glis2, Glrb, Glrx, Glrx5, Gls, Glt1d1, Glt28d2, Glyr1, Gm20547, Gm45062, Gm45717, Gm49368, Gm49510, Gmeb2, Gmfb,
Gmppa, Gna13, Gnai3, Gnao1, Gnaq, Gnb4, Gng12, Gng2, Gnpat, Gnpda1, Gnpda2, Gnpnat1, Golga1, Golga4, Golph3, Golt1b, Gorasp1, Gorasp2, Gosr1, Gpat4, Gpatch1, Gpatch2, Gpatch2l, Gpatch8, Gpcpd1,
Gpd1l, Gphn, Gpi1, Gpm6a, Gpm6b, Gpnmb, Gpr171, Gpr183, Gpr27, Gpr34, Gprin3, Gpt2, Gramd2b, Gramd4, Grb10, Grb14, Gria2, Gria3, Gria4, Grk5, Grk6, Grm1, Grm5, Grn, Grpel2,
Grsf1, Gse1, Gsk3a, Gsk3b, Gskip, Gstk1, Gstm3, Gstt1, Gtf2a1, Gtf2e2, Gtf2f2, Gtf2h1, Gtf2h2, Gtf2h4, Gtf2i, Gtf3c1, Gtse1, Gucd1, Gvin1, Gys1, Gzf1, H13, H1f0, H1f2, H2-Aa,
H2-T23, H2-T24, H2aj, H2bc18, H2bc4, H3c1, H3f3b, H4c9, Hace1, Hadha, Hapstr1, Hat1, Haus4, Haus6, Hbp1, Hc, Hcfc2, Hddc2, Hdgf, Hdgfl3, Hdlbp, Heatr1, Heatr5a, Heatr5b, Heatr6,
Hectd1, Hectd4, Hecw1, Hecw2, Helb, Hells, Helz, Herc1, Herc2, Herc4, Herc6, Herpud1, Hexa, Hgd, Hic2, Hif1a, Hilpda, Hint1, Hint3, Hipk1, Hipk3, Hivep1, Hivep2, Hivep3, Hjv,
Hk2, Hmbox1, Hmbs, Hmcn1, Hmga2, Hmgcr, Hmgcs1, Hmox2, Hnrnpa0, Hnrnpa2b1, Hnrnpab, Hnrnpdl, Hnrnph1, Hnrnpl, Hnrnpm, Hnrnpu, Hnrnpul1, Hnrnpul2, Hook1, Hopx, Hprt1, Hps5, Hs6st1, Hs6st2, Hsd17b4,
Hsd3b5, Hsdl2, Hsp90ab1, Hspa12b, Hspa14, Hspa1b, Hspa4, Hspa4l, Hspa5, Hspb1, Hspb7, Htra2, Htt, Huwe1, Hyal2, Hycc1, Hycc2, Iah1, Iars1, Ibtk, Icos, Ide, Idh1, Idh3b, Ids,
Ier5, Iffo2, Ifitm2, Ifnar1, Ifnar2, Ifngr1, Ifngr2, Ift140, Ift172, Ift25, Iftap, Igdcc4, Igf1, Igf1r, Igf2r, Igfals, Igfbp4, Igsf9b, Iigp1, Ik, Ikzf1, Ikzf3, Il10ra, Il12rb2, Il1a,
Il21r, Il2ra, Il2rg, Il4ra, Il6ra, Il6st, Il7r, Ilf3, Impa1, Impact, Incenp, Ing3, Ing4, Inhba, Inhbb, Inhca, Ino80, Ino80d, Inpp4a, Inpp5d, Inpp5f, Insig2, Insr, Ints11, Ints2,
Ints3, Ints6, Ints8, Invs, Ipcef1, Ipmk, Ipo11, Ipo13, Ipo5, Ipo7, Ipo9, Iqcb1, Iqgap2, Irag2, Ireb2, Irf1, Irf2bp2, Irf4, Irf7, Irs1, Irs2, Isca2, Isg20l2, Ist1, Itch,
Itfg1, Itga8, Itgal, Itgam, Itgav, Itgb1, Itgb3, Itgb8, Itih1, Itih2, Itih3, Itih5, Itm2a, Itm2b, Itpk1, Itpr2, Itpr3, Itsn1, Itsn2, Ivns1abp, Jade3, Jagn1, Jak1, Jak2, Jak3,
Jakmip2, Jarid2, Jazf1, Jdp2, Jmy, Josd1, Jph4, Jun, Jund, Kalrn, Kansl1, Kansl3, Kantr, Kat6a, Kat7, Kat8, Kbtbd2, Kbtbd8, Kcmf1, Kcnc2, Kcnh5, Kctd11, Kctd12, Kctd20, Kctd5,
Kctd7, Kctd9, Kdelr1, Kdm1a, Kdm3a, Kdm3b, Kdm4a, Kdm5a, Kdm5b, Kdm5c, Kdm5d, Kdm6a, Kdm6b, Kdm7a, Kdsr, Khdc4, Khdrbs1, Khnyn, Kidins220, Kif11, Kif16b, Kif1a, Kif20a, Kif21a, Kif21b,
Kif23, Kif2a, Kif3a, Kif5b, Klf10, Klf13, Klf6, Klf9, Klhdc1, Klhdc2, Klhl15, Klhl2, Klhl20, Klhl24, Klhl25, Klhl28, Klhl3, Klhl30, Klhl40, Klhl42, Klhl5, Klhl7, Klhl9, Klrc1, Klrd1,
Kmt2a, Kmt2c, Kmt2d, Kmt2e, Kmt5b, Knstrn, Kntc1, Kpna1, Kpna3, Kpna6, Kras, Kremen1, Krit1, Ksr1, Ktn1, Kyat3, L3mbtl3, Lacc1, Lag3, Lamc1, Lamp1, Lamp2, Laptm4a, Laptm5, Large1,
Larp1, Larp1b, Larp4, Larp4b, Larp7, Lars2, Lbr, Lcor, Lcorl, Lcp1, Lcp2, Ldb3, Ldha, Ldhb, Ldlrap1, Lef1, Lemd3, Leng8, Lepr, Leprotl1, Lgals8, Lgalsl, Lgi1, Lhx1, Lifr,
Lig3, Limd1, Lims1, Lin7c, Lin9, Lipa, Lman1, Lmbr1l, Lmbrd1, Lmbrd2, Lmln, Lmnb1, Lmo7, Lmod2, Lnpep, Lnpk, Lnx2, Lonp2, Lonrf1, Lpar6, Lpcat3, Lpgat1, Lpin1, Lpin2, Lpl,
Lpp, Lrba, Lrch3, Lrg1, Lrig1, Lrig2, Lrp1, Lrp12, Lrp8, Lrpap1, Lrrc40, Lrrc58, Lrrc8a, Lrrc8d, Lrrcc1, Lrrk2, Lsm14b, Lsp1, Lss, Ltap1, Ltn1, Luc7l2, Luc7l3, Ly9, Lyn,
Lyst, Lztr1, M6pr, Macf1, Macir, Maco1, Macroh2a1, Mad2l1, Mad2l1bp, Madd, Maf, Mafb, Maff, Mafg, Magee1, Magi3, Magt1, Malt1, Maml1, Maml2, Man1a, Man1a2, Man1c1, Man2a1, Man2b1,
Man2b2, Manea, Manf, Map2k3, Map2k4, Map2k6, Map3k1, Map3k12, Map3k2, Map3k7, Mapk1, Mapk14, Mapk1ip1l, Mapk6, Mapk8, Mapkbp1, Mapre1, Marchf6, Marchf7, Marcks, Marf1, Mark2, Mark3, Mark4, Mars2,
Mast4, Mat1a, Mat2a, Mat2b, Matk, Matr3, Mbd2, Mbd5, Mbd6, Mbnl1, Mboat1, Mbp, Mbtd1, Mbtps2, Mccc2, Mcf2l, Mcl1, Mcm10, Mcm3ap, Mcm4, Mcm6, Mcm7, Mctp1, Mcur1, Mdc1,
Mdfic, Mdh2, Mdm2, Mdm4, Mdn1, Me2, Mecp2, Mecr, Med12, Med13, Med13l, Med14, Med15, Med17, Med20, Med21, Med23, Med31, Mef2a, Mef2c, Mef2d, Meis1, Met, Metap1, Mettl3,
Mettl4, Mex3c, Mfap3l, Mfsd11, Mfsd2a, Mfsd6, Mfsd8, Mga, Mgat4a, Mia2, Mia3, Mib1, Mical1, Mical3, Micos10, Micos13, Mid1ip1, Midn, Mier1, Mier2, Mier3, Mif, Miga1, Miga2, Mims1,
Mims2, Mindy2, Mindy3, Mink1, Minpp1, Mios, Mipep, Mis18bp1, Mitd1, Mki67, Mkln1, Mkrn3, Mlec, Mllt10, Mllt3, Mllt6, Mlxip, Mmd, Mmgt2, Mmp14, Mmp15, Mmp19, Mmut, Mnt, Mob1a,
Mob1b, Mob3a, Mob3c, Mon2, Morc3, Morf4l2, Mosmo, Mospd2, Mov10, Mpdu1, Mpdz, Mphosph8, Mphosph9, Mpzl3, Mrc1, Mrc2, Mrpl1, Mrpl20, Mrpl3, Mrpl38, Mrpl39, Mrpl42, Mrps12, Mrps2, Mrps23,
Mrps25, Mrps31, Mrtfb, Ms4a14, Msantd2, Msantd4, Msantd7, Msh2, Msh6, Msi2, Msl2, Msr1, Msrb3, mt-Nd1, mt-Nd5, Mt1, Mta1, Mta3, Mtarc1, Mtch2, Mtdh, Mthfd1l, Mtmr10, Mtmr12, Mtmr14,
Mtmr3, Mtmr4, Mtmr6, Mtmr7, Mtmr9, Mtpn, Mtr, Mtrex, Mttp, Mtus1, Mtx1, Mtx2, Mug1, Mul1, Mxd1, Mxd4, Mxi1, Mybl1, Mybpc3, Mycbp2, Myef2, Myh9, Myl12a, Myl7, Mylip,
Mynn, Myo1b, Myo1c, Myo5a, Myo5b, Myo6, Myo7a, Myo9a, Myom2, Myot, Myoz2, N4bp1, N4bp2l2, Naa15, Naa25, Naa30, Naa50, Nab2, Nabp1, Nacc1, Nacc2, Nadk, Nadk2, Nagpa, Nampt
